chrna7
Homo sapiens, Harmonizome dataset GeneRIF Biological Term Annotations

cholinergic receptor, nicotinic, alpha 7 (neuronal). The nicotinic acetylcholine receptors (nAChRs) are members of a superfamily of ligand-gated ion channels that mediate fast signal transmission at synapses. The nAChRs are thought to be hetero-pentamers composed of homologous subunits. The proposed structure for each subunit is a conserved N-terminal extracellular domain followed by three conserved transmembrane domains, a variable cytoplasmic loop, a fourth conserved transmembrane domain, and a short C-terminal extracellular region. The protein encoded by this gene forms a homo-oligomeric channel, displays marked permeability to calcium ions and is a major component of brain nicotinic receptors that are blocked by, and highly sensitive to, alpha-bungarotoxin. Once this receptor binds acetylcholine, it undergoes an extensive change in conformation that affects all subunits and leads to opening of an ion-conducting channel across the plasma membrane. This gene is located in a region identified as a major susceptibility locus for juvenile myoclonic epilepsy and a chromosomal location involved in the genetic transmission of schizophrenia. An evolutionarily recent partial duplication event in this region results in a hybrid containing sequence from this gene and a novel FAM7A gene. Alternative splicing results in multiple transcript variants. [provided by RefSeq, Feb 2012] (NCBI Entrez Gene Database, 1139)

Set type: biological term
Association: gene-biological term associations from literature-supported statements describing functions of genes
Measurement: association by literature curation

Genes (9):
APOE BACE1 BACE2 CHRFAM7A CHRNA7 CNR1 COMT SERPINA3 TFAP2A
